BOK (Homo sapiens): relations recorded in curated interaction databases

BOK interacts with ATN1 (IntAct) [PMID 32814053]; ATP1A3 (IntAct) [PMID 32814053]; BBOX1 (BioGRID) [PMID 33961781]; BCL2A1 (BioGRID/HPRD) [PMID 9356461]; DNM2 (IntAct) [PMID 32814053]; ESR2 (BioGRID) [PMID 29509190]; GDAP1 (IntAct) [PMID 32814053]; HSPD1 (IntAct) [PMID 32814053]; IRAG1 (BioGRID) [PMID 33961781]; MCL1 (BioGRID/HPRD) [PMID 9356461]; NOA1 (IntAct/BioGRID) [PMID 21900206]; PECAM1 (IntAct) [PMID 32814053]; RIGI (BioGRID) [PMID 32513696]; TESPA1 (IntAct/BioGRID) [PMID 26186194, 28514442, 33961781].